Ankylosis of teeth
Homo sapiens, Enrichr library Rare Diseases AutoRIF ARCHS4 Predictions

Set type: genes associated with a disease
Resource: https://amp.pharm.mssm.edu/geneshot/

Genes (200):
ABCC1, ABCD1, ABL1, ACP2, ACTN1, ACTN4, ADAM9, AKT1, AKT1S1, ANGPTL2, ANKRD52, ANO6, ANXA11, ANXA5, AP3D1, APH1A, ARHGEF11, ATP13A3, BCAR1, BLTP2, BSG, CALR, CAPN1, CAPNS1, CAPZB,
CARM1, CD151, CD63, CD81, CDC42BPB, CEBPB, CENPB, CERS2, CHAD, CHMP4B, CHPF2, CLIC4, CLPTM1, CLUH, CNOT12, COL10A1, COPG1, CRTAP, CTNNA1, CTSA, CTSB, CTSD, CTSK, CTSZ, CYFIP1,
DAPK3, DLST, DMP1, EFEMP2, EHD2, EIF4G1, ENG, ERF, FAM120A, FAM20C, FKBP10, FLII, FLNA, FURIN, GAA, GALNT2, GANAB, GIPC1, GNB2, GNS, GPR107, GRINA, GRN, HDLBP, HEXB,
HTRA1, IBSP, IER3, IL13RA1, INF2, INPPL1, IRAK1, ISY1-RAB43, ITGB1, ITGB5, KIAA2013, KIF1C, KIRREL1, LAMB2, LAMC1, LAMP1, LASP1, LGALS1, LMNA, LRP1, LRP10, LRRC59, MAN2B1, MAPKAP1, MAPKAPK2,
MEPE, METRNL, MGAT1, MGAT4B, MINK1, MMP14, MOGS, MYH9, MYO1C, MYO1D, MYO1E, MYOF, NACC1, NAGLU, NBL1, NDST1, NECTIN2, NFE2L1, NIBAN2, NOMO1, NOMO2, NOP9, NUCB1, OGFR, P4HB,
PHRF1, PI4K2A, PIEZO1, PKM, PLCB3, PLEKHM2, PLOD1, PLOD3, PLXNB2, PLXND1, PNPLA6, PPARD, PPIF, PTPA, PVR, PXDC1, RAB35, RAB5C, RAD23B, RHOC, RNH1, RRAS, RRBP1, SBNO2, SCAF1,
SDF4, SEC61A1, SEPTIN9, SERPINH1, SFRP4, SH3PXD2A, SHB, SHC1, SLC12A4, SLC16A3, SLC27A4, SLC39A13, SLC39A7, SLC4A2, SMG5, SNX33, SNX9, SORBS3, SOST, SPHK1, SPSB1, SQSTM1, SRC, SRXN1, STEAP3,
SUPT6H, SURF4, SZRD1, TAOK2, TBC1D2, TFE3, TICAM1, TIMP2, TMBIM1, TMED9, TMEM127, TMEM214, TMEM63B, TNIP1, TNS3, TPD52L2, TPM4, TRAF7, TRIP10, TSPAN4, UBE2Z, UBTD1, UPF1, WDR1, ZDHHC5
